# Lower limb spasticity

Organism: Homo sapiens
Source: DisGeNET, all sources
Class: Finding

Score 0.3 or more (1):
DARS1

Score 0.1 to 0.3 (42):
- KIF1A (kinesin family member 1A)
- CAPN1 (calpain 1)
- CLCN4 (Cl-/H+ antiporter 4)
- B4GALNT1 (beta-1,4-N-acetyl-galactosaminyltransferase 1)
- HSPD1 (heat shock protein family D (Hsp60) member 1)
- KIF5A (kinesin family member 5A)
- MECP2 (methyl-CpG binding protein 2)
- MRE11 (MRE11 double strand break repair nuclease)
- PIGA (phosphatidylinositol glycan anchor biosynthesis class A)
- PLP1 (proteolipid protein 1)
- ALDH18A1 (aldehyde dehydrogenase 18 family member A1)
- RARS1 (arginyl-tRNA synthetase 1)
- SLC2A1 (solute carrier family 2 member 1)
- SPAST (spastin)
- SPG7 (SPG7 matrix AAA peptidase subunit, paraplegin)
- CYP7B1 (cytochrome P450 family 7 subfamily B member 1)
- WASHC5 (WASH complex subunit 5)
- AP5Z1 (adaptor related protein complex 5 subunit zeta 1)
- STUB1 (STIP1 homology and U-box containing protein 1)
- ERLIN1 (ER lipid raft associated 1)
- ZFYVE26 (zinc finger FYVE-type containing 26)
- FBXO7 (F-box protein 7)
- ATXN10 (ataxin 10)
- SACS (sacsin molecular chaperone)
- BSCL2 (BSCL2 lipid droplet biogenesis associated, seipin)
- ATL1 (atlastin GTPase 1)
- NDUFA13 (NADH:ubiquinone oxidoreductase subunit A13)
- RARS2 (arginyl-tRNA synthetase 2, mitochondrial)
- GJC2 (gap junction protein gamma 2)
- GATAD2B (GATA zinc finger domain containing 2B)
- HACE1 (HECT domain and ankyrin repeat containing E3 ubiquitin protein ligase 1)
- ALS2 (alsin Rho guanine nucleotide exchange factor ALS2)
- GBA2 (glucosylceramidase beta 2)
- FA2H (fatty acid 2-hydroxylase)
- SPG11 (SPG11 vesicle trafficking associated, spatacsin)
- DDHD1 (DDHD domain containing 1)
- PRRT2 (proline rich transmembrane protein 2)
- ZFYVE27 (zinc finger FYVE-type containing 27)
- NIPA1 (NIPA magnesium transporter 1)
- DNAJC19 (DnaJ heat shock protein family (Hsp40) member C19)
- ARX (aristaless related homeobox)
- VWA3B (von Willebrand factor A domain containing 3B)

UMLS: C1271100
